somite rostral/caudal axis specification
Homo sapiens, miEAA, miRPathDB GO Biological process mature

microRNAs (1):
- hsa-miR-452-5p
